Organism: Caenorhabditis elegans
Source: WormEnrichr library GO Biological Process AutoRIF
Set type: genes linked to the term through PubMed papers that mention both

Genes (27):
- clec-160 (C-type lectin domain-containing protein 160)
- xpf-1 (DNA repair endonuclease XPF)
- flr-4 (Serine/threonine-protein kinase flr-4)
- rml-5 (NAD(P)-bd_dom domain-containing protein;NAD(P)-binding domain-containing protein)
- set-16 (PHD-type domain-containing protein)
- nhr-8 (Nuclear hormone receptor family member nhr-8)
- daf-16 (Forkhead box protein O)
- glh-1 (ATP-dependent RNA helicase glh-1)
- C53H9.2 (Large subunit GTPase 1 homolog)
- set-2 (Histone-lysine N-methyltransferase set-2)
- lin-41 (Protein lin-41)
- nhr-1 (Nuclear hormone receptor family member nhr-1;Nuclear receptor domain-containing protein)
- ssu-1 (Sulfotransferase ssu-1)
- vep-1 (Myb-like domain-containing protein)
- Y47G6A.18 (Golgi phosphoprotein 3 homolog sauron)
- daf-2 (Insulin-like receptor subunit beta;Protein kinase domain-containing protein;receptor protein-tyrosine kinase)
- him-6 (RecQ-like DNA helicase blm-1)
- idhg-1 (Isocitrate dehydrogenase)
- fath-1 (Fatty acid 2-hydroxylase)
- acr-16 (Acetylcholine receptor subunit alpha-type acr-16)
- set-17 (Histone-lysine N-methyltransferase set-17)
- act-2 (Actin-2)
- W09C3.4 (putative DNA-directed RNA polymerase III subunit RPC6)
- bli-1 (Cuticle collagen bli-1)
- set-1 (Histone-lysine N-methyltransferase set-1;SET domain-containing protein)
- Y47G6A.19 (Zinc carboxypeptidase A 1)
- hbl-1 (C2H2-type domain-containing protein;Hunchback-like protein)

Set: nucleic acid metabolic process (GO:0090304)
